GO term: glutathione transferase activity
Species: Mus musculus
Database: Gene Ontology annotations
Description: Catalysis of the reaction: RX + glutathione = an S-substituted glutathione + a halide anion + H+.
Identifier: GO:0004364
Synonyms: glutathione conjugation reaction
Parent terms: is a transferase activity, transferring alkyl or aryl (other than methyl) groups
Aspect: molecular function
Evidence codes: EXP inferred from experiment; IBA biological aspect of ancestor; IDA direct assay; IEA electronic annotation; IMP mutant phenotype; ISA sequence alignment; ISO sequence orthology; ISS sequence or structural similarity; TAS traceable author statement

Genes annotated directly (26):
- Gstt4 (glutathione S-transferase, theta 4): enables, IEA; ISS; IBA
- Mgst3 (microsomal glutathione S-transferase 3): enables, ISS; IBA; IEA; ISO
- Gsta5 (glutathione S-transferase alpha 5): enables, IEA; IBA; ISO
- Gsta3 (glutathione S-transferase, alpha 3): enables, IMP (occurs in liver) PMID:19850059; IEA; ISS; IBA; 1 more
- Lancl1 (LanC (bacterial lantibiotic synthetase component C)-like 1): enables, IMP PMID:25158856; IEA; IBA
- Gstm3 (glutathione S-transferase, mu 3): enables, IEA; IBA; ISO; ISO PMID:9545290
- Gstk1 (glutathione S-transferase kappa 1): enables, IDA PMID:12720545; IEA; IBA; ISO
- Gstt3 (glutathione S-transferase, theta 3): enables, IDA PMID:12038961; IEA; IBA
- Gstm2 (glutathione S-transferase, mu 2): enables, IDA (occurs in ovary) PMID:8442656; IEA; ISS; IBA; 1 more
- Alox5ap (arachidonate 5-lipoxygenase activating protein): enables, IBA
- Gstt2 (glutathione S-transferase, theta 2): enables, IEA; ISS; IBA; ISO; 1 more
- Gstt1 (glutathione S-transferase, theta 1): enables, IDA PMID:12038961; IDA PMID:20097269; IEA; IBA; 1 more
- Gstm4 (glutathione S-transferase, mu 4): enables, IDA PMID:12069689; IEA; IBA; ISO
- Gsta1 (glutathione S-transferase, alpha 1 (Ya)): enables, IDA PMID:9606968; IEA; ISS; IBA; 2 more
- Gstp2 (glutathione S-transferase, pi 2): enables, IDA PMID:7982937; IEA; IBA; ISO
- Mgst1 (microsomal glutathione S-transferase 1): enables, IDA PMID:10767383; IEA; ISS; IBA; 1 more
- Ltc4s (leukotriene C4 synthase): enables, IBA
- Gstm5 (glutathione S-transferase, mu 5): enables, IDA PMID:9545290; IEA; IBA; ISO; 1 more
- Gsta4 (glutathione S-transferase, alpha 4): enables, EXP PMID:10508391; TAS PMID:1426286; IEA; ISS; 2 more
- Ptges (prostaglandin E synthase): enables, IEA; ISS; ISO
- Gsta2 (glutathione S-transferase, alpha 2 (Yc2)): enables, IDA PMID:9606968; IEA; ISS; IBA; 1 more
- Gstm6 (glutathione S-transferase, mu 6): enables, IEA; IBA; ISO
- Gstp3 (glutathione S-transferase pi 3): enables, IEA; ISO
- Gstz1 (glutathione transferase zeta 1 (maleylacetoacetate isomerase)): enables, TAS PMID:10373324; IEA; IBA; ISO
- Gstp1 (glutathione S-transferase, pi 1): enables, IDA PMID:7982937; IEA; ISS; IBA; 1 more
- Hpgds (hematopoietic prostaglandin D synthase): enables, IEA; IBA; ISO; ISO PMID:11672424

Genes annotated directly: enables, IEA; ISS; IBA; ISO (5):
- Gstm1 (glutathione S-transferase, mu 1)
- Gstm7 (glutathione S-transferase, mu 7)
- Mgst2 (microsomal glutathione S-transferase 2)
- Gsto1 (glutathione S-transferase omega 1)
- Gsto2 (glutathione S-transferase omega 2)
